Organism: Aspergillus nidulans FGSC A4
Source: Gene Ontology annotations
Aspect: cellular component
Evidence codes: IBA biological aspect of ancestor

Genes annotated directly (1):
- ANIA_10225 (uncharacterized protein): is active in, IBA

GO term: central plaque of mitotic spindle pole body
One of three laminate structures that form the mitotic spindle pole body; the inner plaque is on the nuclear face of the spindle pole body.
Identifier: GO:0061493
Parent terms: is a central plaque of spindle pole body; part of mitotic spindle pole body
